Curated Gene Ontology annotations of one organism
Evidence codes: IDA direct assay

viral translational termination-reinitiation (biological process, GO:0075525)
- ORF VI (Transactivator/viroplasmin protein): involved in, IDA PMID:11572778

Organism: Cauliflower mosaic virus (STRAIN CM-1841)
